# TG(18:4(6Z,9Z,12Z,15Z)/18:3(6Z,9Z,12Z)/20:4(8Z,11Z,14Z,17Z))

Organism: Homo sapiens
Source: Harmonizome dataset HMDB Metabolites of Enzymes
Set type: metabolite
Association: protein-metabolite associations by manual literature curation
Measurement: association by literature curation

Genes (34):
- APOA1 (apolipoprotein A1)
- APOA4 (apolipoprotein A4)
- APOA5 (apolipoprotein A5)
- APOB (apolipoprotein B)
- APOC3 (apolipoprotein C3)
- APOE (apolipoprotein E)
- CD36 (CD36 molecule (CD36 blood group))
- CEL (carboxyl ester lipase)
- CES1 (carboxylesterase 1)
- CETP (cholesteryl ester transfer protein)
- CPT1A (carnitine palmitoyltransferase 1A)
- CPT1B (carnitine palmitoyltransferase 1B)
- CPT2 (carnitine palmitoyltransferase 2)
- DGAT1 (diacylglycerol O-acyltransferase 1)
- DGAT2 (diacylglycerol O-acyltransferase 2)
- LIPA (lipase A, lysosomal acid type)
- LIPC (lipase C, hepatic type)
- LIPE (lipase E, hormone sensitive type)
- LIPF (lipase F, gastric type)
- LIPG (lipase G, endothelial type)
- LPL (lipoprotein lipase)
- MGLL (monoglyceride lipase)
- MOGAT1 (monoacylglycerol O-acyltransferase 1)
- MOGAT2 (monoacylglycerol O-acyltransferase 2)
- MOGAT3 (monoacylglycerol O-acyltransferase 3)
- MTTP (microsomal triglyceride transfer protein)
- P4HB (prolyl 4-hydroxylase subunit beta)
- PLB1 (phospholipase B1)
- PNLIP (pancreatic lipase)
- PNLIPRP1 (pancreatic lipase related protein 1)
- PNLIPRP2 (pancreatic lipase related protein 2 (gene/pseudogene))
- PNPLA3 (patatin like domain 3, 1-acylglycerol-3-phosphate O-acyltransferase)
- PNPLA4 (patatin like domain 4, phospholipase and triacylglycerol lipase)
- SLC27A1 (solute carrier family 27 member 1)

Link: http://www.hmdb.ca/metabolites/HMDB55454
